# GPI-anchor transamidase activity

Organism: Canis lupus familiaris
Source: Gene Ontology annotations
Aspect: molecular function
Evidence codes: IBA biological aspect of ancestor; IEA electronic annotation

Catalysis of the formation of the linkage between a protein and a glycosylphosphatidylinositol anchor. The reaction probably occurs by subjecting a peptide bond to nucleophilic attack by the amino group of ethanolamine-GPI, transferring the protein from a signal peptide to the GPI anchor.

Genes annotated directly (1):
- PIGK (phosphatidylinositol glycan anchor biosynthesis class K): enables, IEA; IBA

Identifier: GO:0003923
Parent terms: is a cysteine-type endopeptidase activity; is a transferase activity, transferring nitrogenous groups
